Factor: ZNF341 (zinc finger protein 341)
Organism: Homo sapiens
Source: GTRD 20.06 (part 4 of 5)
Method: at least one ChIP-seq meta-cluster of the factor in the promoter, -1000 to +100 bp from the transcription start site

Bound genes, continued:
PPAT, EPCAM, SERINC4, CHAF1A, NAMPT-AS1, TIGD2, AHCTF1, PER1, PBXIP1, ENSG00000272662, LINC01549, BMP3, MIR4666A, FAM131B-AS2, TOM1, HOXB13, DDB1, GRIN2D, DTX3L, ZNRD2, MIR130AHG, AC016876.3, WNT16, SYF2, SLC2A1-DT,
MRPS9, TRIO, AP5M1, ENSG00000260519, FANCG, PRELID1, PTMS, LOC100422399, SNRPA1-DT, CIRBP, ASNS, LOC107984948, TEDC2, CEP131, ADCY6-DT, KLHL22, RN7SL832P, CDKN2B-AS1, GPRC5C, MLF2, ODAD2, MACF1, RNU2-19P, SOX6, IQGAP2,
LAT2, AC004706.1, ZBTB35, HACD2, KANSL1-AS1, ACKR2, MEPCE, CCR1, ZNF354C, SYAP1, KRT10, AP001626.1, STAT4-AS1, ZNF322, KDELR1, LINC02202, FBXL7, CNIH4, VGF, ZNF174, HOXC6, C8orf44, CHD6, HARS1, ATG13,
MEF2C-AS2, USP17L24, BZW1-AS1, MIR6500, NVL, RAD23A, LNX2, KHDC4, ATP6V0E2, MIR4466, ENSG00000232298, SULT1C4, ENSG00000256514, ENSG00000250562, CARM1, LOC101928965, CNOT2, SLC25A6, GLI1, HPCAL4, TASOR, AC011474.2, LYSMD1, AL583722.3, UTRN,
PLEKHF1, OR4K15, ENSG00000259867, PPP1R14B-AS1, ZNF8-DT, R3HDM2-DT, TAF2, C17orf100, NAMPT, PEX19, ENSG00000243024, LRRC57, NEK2-DT, ENSG00000235013, NANS, BRAP, TMEM71, TRAPPC11, ENSG00000268744, UNK, EXOSC3, ENSG00000234636, BCDIN3D-AS1, CDC42SE2, NELFE,
INO80B, GPATCH8, SYN2, AC026191.1, SNX10-AS1, GEMIN6, MAPT-IT1, DCAF12, ENSG00000262420, NCKAP5L, ARHGAP26, ZNF326, SRP68, ANO8, MRPL39, LINC02901, DDX42, DIAPH1, PTOV1, ENSG00000254554, ARHGEF12, SLC66A1, SNX16, TSN, ENSG00000206120,
FASN, ENSG00000275674, DNM3, KIF3B, PGBD1, ENSG00000228275, FGFR1, COMMD3, IDH3A, ZNF230, TMEM51-AS1, RELL1, PROSER3, LYST, LIME1, LERFS, AKTIP, MRPL42, MGST3, TNFAIP2, USP7-AS1, DLAT, NCK2, ENSG00000261002, AC103724.3,
SRSF3, HCFC2, SLC4A11, AC006116.9, ZNF341-AS1, HDHD5-AS1, ITPK1, AP3S2, SH2B1, TDRD3, IL1RAP, MTARC1, NDFIP1, SPAG5, P2RY1, SBK1, FABP5P3, WDSUB1, PDXK, AC018653.1, BBS7-DT, ZDHHC5, HLA-DMB, AC012306.2, RPA2,
MRPL22, B3GLCT, MSC, ENSG00000188280, AL449423.1, ENSG00000230402, WEE1, RPL13P5, CEP112, IL18R1, YWHAG, TMEM100, KCNAB2, ATP6V1G2-DDX39B, AC002470.1, PPP1CB, CFAP119, DHH-AS1, SLC2A4, AC009126.1, LOC105372480, IGFL2, POP7, MAPK7, ENSG00000139323,
ZC4H2, FFAR2, AC078883.2, TNFSF12-TNFSF13, TMEM144, METTL3, PM20D2, ENSG00000242073, SLC41A1, PGF, RPS15, MIR512-2, ENSG00000227790, FBXO41, TNFRSF21, ANKFY1, AC007405.3, CD2BP2, FOXD1, MT-ND1, ENSG00000240774, RAB11FIP3, ZNF35, RAB28, CAMK1D,
SLC35B4, SMARCC2, ENSG00000259003, IGFBP2, SETMAR, UBQLN4, RASSF3, CASP1, DUSP2, RHOT2, DCUN1D4, NEUID, CCDC92, KDM7A, RUBCN, PTHLH, RWDD3-DT, AFAP1L1, CCDC146, LTBR, ENSG00000229407, PIK3CD-AS2, SNORA16A, CFAP90, YES1,
DPH5-DT, RAI1, SNHG4, AC007637.1, BCAS3, ENSG00000233396, PLEKHM3, SUGT1P4-STRA6LP, AC112721.2, ANKLE1, VWDE, LRRC8C, GAS1RR, ENSG00000235108, ENSG00000223473, MOB3C, CCDC122, UBQLN1-AS1, LOC101929269, CCDC74A, MAPK12, ZMYM2, ENSG00000269145, FBXL12, ZNF704,
DYRK1A, LRRC49, PRDM6, TBCD, ENSG00000233547, ASAP3, ENSG00000213904, CHST3, FAM163B, S100A1, RAPGEF6, THEM4, ENSG00000279069, NRG4, ZNF280C, AC120498.9, AQP4, TRPC4AP, ZNF148, UTP6, GBA1, CCDC68, UBXN6, BMPR1B, AC007563.2,
PROSER1, ATP13A1, RTN4RL2, AL158817.1, WTAP, ENSG00000227540, CBR3, APBA2, SCO1, IL1R1, UBXN2A, SLC16A1, PTH1R, ZNF382, GPS2, TMEM167A, TXNL4A, ZNF652, SLC10A3, AVPR1B, SLC26A11, CROCCP3, CSNK2A2, TXNDC17, EPHA3,
PIBF1, ANK2, KLK10, ENSG00000279369, HSD17B11, TMEM50B, LSM11, STXBP5L, GNB2, ENSG00000253582, DDX23, ANXA2R, ENSG00000259347, RAD9A, PRTN3, CT62, PACRGL, MTCH1, RNVU1-34, ELOC, NIPSNAP2, IL27RA, ENSG00000258982, EFCAB13, PTPN12,
SRRM2-AS1, ENSG00000243501, STX1A, PCLO, NFAT5, VWA7, RNU4ATAC, COL16A1, APOM, TAGLN2, PLEKHN1, HTATSF1, DHPS, RNF225, CHP2, RNU5F-1, TPT1, CFAP298-TCP10L, SS18L2, AC091062.1, PITPNM2, FSBP, ELAC2, ENSG00000272145, RIF1,
LINC01844, KMT2C, C19orf38, NUF2, CABIN1, SNX14, AP001160.2, CASP3, F10, ZNF496, ENSG00000205056, CCDC102B, RPL38, DHRS13, SLC7A5P1, NUDT9, DCTN5, AL096828.3, ENSG00000215154, SV2A, INHBE, ENSG00000196295, CKAP5, TPP1, LRWD1,
IRAG2, FAM193A, GPR180, ENSG00000233058, LOC124904535, PDIA5, Z94721.1, SHISA8, TLN1, RBM25, TEN1, ENSG00000237004, HSPE1-MOB4, SAT2, NPL, USP33, ZNF329, MRC2, AC112219.2, GOSR2, CDS1, MRPL45, FGF20, RAPGEF5, AC091965.1,
BCL7B, ENSG00000231480, PTS, MIR4453HG, AL359918.2, ENSG00000215467, TMEM145, ENSG00000235586, PCYT1A, PMEPA1, CDX2, PHF11, TBC1D22A, ERN1, TCF25, SMARCD1, FGF5, CLDN6, GPR146, TARS2, RPL23AP82, CLP1, TST, ENSG00000245330, B4GALT2,
ENSG00000176222, SDHAF1, PMS2, ADGRE3, CEACAM19, BCL2L12, ENSG00000253320, HOXA11, STARD8, DRC10, FAM47E, RNU6-797P, ENSG00000265916, ENSG00000223804, ENSG00000251450, MTMR14, FGF12, ZNF691-DT, NAA38, ATP13A4, FBXO5, LOC105376805, RTRAF, TRPM4, AC051619.8,
TADA1, NT5C1A, ENSG00000256237, ZNF709, POP5, SLC38A4, SV2C, SCD, KHDRBS1, RAB4B, FXR2, ERBB3, PALM2, SERINC3, PCBD1, TMEM229B, NUP153, AHSA1, PARP8, YARS1, LINC01128, MINDY2-DT, RFFL, PDE4C, CASC18,
CUTA, FOXJ2, PLPP3, RAD1, CIMIP6, MIR4733HG, CD79A, NRDC, RHOF, ENSG00000234695, TPI1, ELOB, NIN, ASAH1, BCL2L13, MIR15B, WASF1, TOPBP1, FEM1C, IQSEC2, CCT3, MCM7, UBN2, ENSG00000257341, TCHP,
C10orf143, RPS29, MRPL47, ESF1, CPEB4, LINC02453, FMR1-AS1, SLC44A1, PREX1, FUBP1, MIR5787, ENSG00000213160, LTBP4, IMPA2, TZMP1, TSR1, AC009309.1, KCNQ4, PDS5B, INTS7, ZNF83, SYVN1, IGF2BP1, MSANTD2-AS1, CHRNA5,
RBFOX3, SF3B4, WDR43, TSLP, ANGEL2, ZNF34, ENSG00000279269, SATB2, RNA5SP227, AGAP2-AS1, SLC25A35, MMP15, MMP2, ENSG00000283549, PIK3C2A, ST3GAL3, GNAI2, UCK2, BPNT2, RPRD1A, RAPH1, PDCD6IP, ENSG00000235371, HEXIM1, PRMT9,
RNF26, PKHD1L1, MRFAP1, ENSG00000230284, CHST15, BARD1, LOC100129434, METTL15, ELF1, PAN2, RNVU1-3, AC135782.2, Z95114.4, CCSER1, MIR3665, MOK, ENSG00000263063, LINC01600, TES, LECT2, LOC105376892, TYRO3, PRKAR1A, CD55, DMRTA1,
NSL1, ALKBH4, KCNA6-AS1, NRXN2, ENSG00000248585, AC048341.2, AC025287.2, SETX, RNF182, BCL11A, TRDMT1, ENSG00000256594, EZH2, FRYL, SETBP1-DT, BECN1, EXO5, AC087280.2, TRIM6, RNF217, TSNAXIP1, ZSCAN23, TMPPE, IRF4, ADAT1,
FOXO3, DDX17, LIF-AS2, FASTKD2, IGLVIV-53, FAM216A, RBBP8, EFNA1, ENSG00000219993, UBE2Q1, TMEM26, MDH2, CCBE1, LTO1, VPS26C, AP000781.1, ENSG00000248161, MKI67, ENSG00000269303, PRR13, TMEM266, CRADD-AS1, KIAA0040, SNORA37, ENSG00000283430,
HDGFL3, SLC2A11, HOXD11, CCDC80, MIR4500HG, FANCF, NCAPD3, ZNF692, MDK, C11orf58, ENSG00000270673, SLC35G1, MIR6790, MIR4674, USP47, INTS12, DUSP22, ENSG00000272677, RLIM, PATJ, ENTPD4, ENSG00000280530, ABCA5, SIT1, AC245014.3,
AC005342.1, LRIG3, CNOT12, HYAL2, TP73, RPS27L, SIDT2, OSM, LOC100128093, LINC01679, CCT8, EPC1, ENSG00000203709, ENSG00000231417, S100A6, LCT-AS1, LOC105373888, TMEM50A, HERC4, DNAJC8, LSM7, SARM1, TUSC1, SSR3, RNF166,
KIF5B, MXI1, ROR1, AKAP9, MIR4488, ZMYND11, DSCR9, RC3H2, CRHR1, ZFP57, TSPOAP1, TSNAX, RABEP1, AXIN2, SLC16A3, PSMD3, ARHGAP33, DNMT3A, NR3C2, NKRF, FXN, ENSG00000281126, BRD4, MICU2, WTIP,
ZNF687-AS1, ENSG00000258086, PPP3CB-AS1, MOB3A, KDM5C, HOMER2, SGCA, HOXA3, CRIM1, PYCARD, AC068790.6, H4C16, HDLBP, CAB39L, KLHL2, COMTD1, CLINT1, ENSG00000280229, EPHB1, GATD1-DT, LINC01003, AC090844.2, COL14A1, AC128709.1, FXYD6-FXYD2,
ENSG00000213888, YY1AP1, HJURP, HOOK1, RB1, AC006058.3, TGFBR2, SFT2D1, RNU7-10P, REXO5, TBC1D4, DCP1A, NDUFS5, EIF2A, EAF1, GCN1, GLCCI1, NCOA7, MAFF, ENSG00000231292, ENSG00000276116, COX10, FBXL14, P2RX5, PRKG1,
ENSG00000259753, CA14, ENSG00000279775, PTPRG, TM4SF4, IKZF2, LINC00921, AL121906.1, NEK4, ENSG00000258101, AP000757.2, AC011445.2, VGLL2, SLC7A1, TRAFD1, SHTN1, PAPOLG, LNCATV, SGSM2, ARMH4, ENSG00000256407, RNF122, HMBS, THYN1, PRNT,
ENSG00000257649, TXNDC16, PLXND1, TCAM1P, SORL1-AS1, ITGA2B, ENSG00000274396, NOL9, TTI1, NAA80, ENSG00000249116, HEG1, TMEM64, MTCO1P9, UPRT, NCEH1, DACT3-AS1, PRR16, GYG1, APOBEC3B, PXN, ACP7, NR1D1, RALGPS2, METTL23,
PRR14L, ZNF850-DT, AKAP1, TIMP2, PLPP6, CAPN1, BACC1, WNK1, PAWR, NUDCD2, GFY, APC, CFL1P1, ATXN2-AS, MIR6080, NECAB1, LOC105372435, CDC123, GUCY1B1, PYCR2, CAPZB, CSNK2B, CPSF4, SRGN, TNK2,
PPM1H, LOC102724159, COTL1, AHNAK2, CFAP54, DBT, NXNL2, PKNOX2-DT, TKFC, CFL1, FALEC, MBD6, SERAC1, RPS17, PIEZO2, ZC2HC1C, LCOR, RPL35, DDIAS, EIF3B, ENSG00000247317, DCTN4, ENSG00000233766, AGPAT4, FAM13B,
WDPCP, ADD3, PTPRK, SPEG, GCSAM, TNFAIP3, ENSG00000278963, ENSG00000250644, DLGAP5, ENSG00000248537, CDC16, MGST1, FOXD3-AS1, TMEM170B, KPNA4, Z99774.1, PALM, CCDC78, TAFA2, ENSG00000272170, POGLUT2, RPLP0, UHMK1, SMUG1, SDC4,
FAM78B, CACNB2, MRPS18C, KPNA6, PPFIA3, FAM111A-DT, SLC25A37, AL049651.2, AGGF1, SMPD2, BANF1, RNMT, FBN1-DT, CFAP73, TSPAN10, ENSG00000219487, AC142472.1, BISPR, DHX29, CD99P1, CDC42, AC020765.2, RGS9BP, LINC00339, BLTP3A,
SLC16A11, INKA1, AL442128.2, GRM8, ENSG00000279631, CHD1, AC069542.2, TTC9C, ENSG00000271576, MIR3945, FMR1, RAP1GAP, LAS1L, DCLK1, AC022146.2, SLC17A7, AXL, ANXA9, CLMP, SART3, ENSG00000253669, ENSG00000228903, CITED1, MIR3150A, CAPRIN2,
ITPKC, AC087289.5, MAGI3, SRSF2, ATP6V1E2, TRIM45, ACAD11, SWT1, ZNF836, HYCC2, WASF2, C1QTNF6, EFR3B, TNFSF10, RAI2, NCAM1-AS2, TP53INP1, NREP, ENSG00000226900, NDUFA12, SRD5A3, ADCY5, AL138966.2, BIN2, MINDY1,
AC009133.4, RPL22L1, TMEM91, AL391069.3, NR6A1, ENSG00000145979, C10orf95-AS1, RAB23, PCGF3-AS1, TTC32, DKK2, MECP2, MBD1, ENSG00000249141, TIAM1-AS1, USP24, HEATR5A, FEZ2, BFAR, BMPR1A, ENSG00000225727, TNS4, ILDR1, PKIB, ZBTB20-AS4,
MAN1A1, BRSK1, GK, WNK3, C6orf62, AC100793.2, ENPP1, SPATS2, CSNK1E, HSPD1, MT-RNR2, BBC3, AF129075.2, LIMK2, HSP90AB1, CTBS, CLNS1A, HAS2-AS1, TRAJ7, TRIP12, SH3BP2, ADCY6, RAB5C, SETD1A, CNOT8,
CES5A, DIS3L-AS1, RDM1P5, FAM43A, QNG1, SNORA24, PSMB5, PCBP1, ACAD10, L3MBTL3, STUM, EZH1, FUZ, PTPN18, QPCT, PPP1R12A, CCDC71L, VSIR, MCTP1, ENSG00000235084, LOC730668, EFEMP1, SAP30-DT, METRNL, NTF3,
COX20, ENSG00000230515, ATG4D, C5orf15, DEDD, SLC12A9, PRKCG, PODXL, ENSG00000179362, TTLL7, NFATC1, PCSK7, TUB, ADGRL1-AS1, HMMR, PHF7, ZFP3, PHIP, BST2, ENSG00000234685, ENSG00000230866, AGO1, TUNAR, TLCD4, STARD9,
SLC26A6, ANKRD40, ENSG00000256825, VGLL4, TBKBP1, LGI1, UBTD2, AC080075.1, REL-DT, HOXB6, KLHL27, SPATA17, KCTD15, UBL3, SYNE1, FAM13C, NDRG2, VEGFA, ARHGEF7, SELENOM, PARD6A, MPPE1, PDXDC2P-NPIPB14P, DPH6-DT, GTF2B,
MAP3K11, CCL4L2, TENT2, THBS3-AS1, LY9, CFAP92, CDK5RAP1, AC003092.1, ENSG00000213016, IQCK, CEP57L1, RPL37, GPR149, BMP4, GDF6, ARID2, SNCA, AJ006995.1, RIC8A, UBIAD1, LSR, PRKD3-DT, ENSG00000272980, MSRB3, AP006623.1,
BAZ1A-AS1, MAP3K4-AS1, MAD1L1, SMAP2, LOC101927609, RTL8A, DCAF6, AL360268.2, FBXL20, MTX1, RBM7, TEX10, GARRE1, ACOT7, AC093702.1, TRAF3IP2, JAZF1, PPP1R18, HMGN1, DIDO1, IFTAP, NAA60, TTC4, MALT1, BTK,
CASTOR1, BCRP8, ENSG00000268643, SRSF11, HCN3, IL5, LIPA, AK1, LINC01353, CHMP3, BAHD1, KAZALD1-DT, LINC02454, DOCK6, NME2, APELA, BOLA1, AC092120.1, PIF1, BCL9L, CCDC107, POLE4, ENSG00000250654, LRRFIP1, DPY19L4,
CCDC97, CCL3, AP001267.2, SPRY4, CASC2, DDX50, AC096649.1, SMTNL2, KCTD11, DMTF1-AS1, ENSG00000277502, AP2B1, PDE3B, NEMP2, AL121845.4, ENSG00000282718, KYAT3, MCL1, STUB1-DT, FKBP15, SNCAIP, NIM1K, ASTE1, DNAAF9, CDK5R1,
HOXC5, IMPG1, IRF2, COMMD8, DCAF8-DT, AL391863.2, C2orf69, BDH1, RAD51C, FOXN3, ENSG00000258825, DACT1, ENSG00000226133, DCAF5, TM4SF19, GATAD2B, VAPB, MIR4425, WSB2, ZEB2-AS1, RPSAP31, DNAJC9-AS1, TTC6, ENSG00000188185, B3GALT5,
AC009495.3, CAGE1, PSAPL1, SRGAP1, TXNRD2, TOX4, PI4KA, ENSG00000257129, FBXO34, TAFAZZIN, ITGB1BP2, RAB3IL1, UBTD1, ALKBH3-AS1, TIMELESS, PARP12, OPTN, MARCHF5, ERGIC1, SPOPL, PAM, ATG9A, AC021549.1, HK2, POLR2B,
E2F5, DDR1, ZBTB38, WDR75, LRIG2, RILPL2, MAN2A2, BCAS2, ENSG00000267144, SBNO1, ANLN, LRRC37A3, SMARCE1, DYNLL2, ENSG00000234928, MYO1C, ENSG00000279886, LOC101927377, ENSG00000120709, MAP7, ENSG00000228667, TRIM65, INPPL1, TRIOBP, INTS6-AS1,
TSC22D4, ENSG00000244560, TPCN1, CCNE1, CCDC169, FAM199X, IQSEC3, EXD1, ENSG00000264187, CHEK1, SLC39A3, RNU6-939P, ZBED6, FOXF2, G6PC3, ENSG00000228111, AANAT, GANAB, ENSG00000278986, LINC02593, AKR7A2, ENSG00000283321, SLAIN1, SSBP2, PARN,
TBX20, LFNG, SLC5A5, AC135782.3, AC118755.2, STT3A, LLGL1, SRSF12, PSMC3, MPP2, ENSG00000277782, SOD2, PBRM1, BRF1, SMCHD1, KTN1, DLGAP4, ISG20L2, TWIST1, CHD3, MCM8, TMEM258, RNU6-311P, RAB15, C12orf42,
LINC02175, ST3GAL2, ATP6V0A1, SPICE1, METTL13, ARID5B, ACRV1, SIM2, ENSG00000277966, CAPS2, FNDC11, C1orf159, IFT74, ZPR1, CIRSR, MTREX, ZDHHC17, ENSG00000225675, DEPDC5, WDR45, CDC7, ENSG00000241146, AC068724.1, ENSG00000261427, HTR2B,
IFT56, FOS, ENSG00000253520, SKIL, HELB, ADAM17, ZMYM6, ZNF407-AS1, CBX8, ZNF346, C1GALT1, AC243960.3, AC099811.5, MAPKBP1, ADNP, CEP85L, ENSG00000273340, DNAJC13, ADAMTS20, ENSG00000228791, RGS2, CBR3-AS1, DGKZ, ZHX1, PFDN6,
YY1, PICALM, AC005537.1, ANKRD17-DT, TSEN2, PIGF, KMT2A, CEBPA-DT, AL354892.1, SQSTM1, Z82185.1, ANKLE2, CCDC6, EMBP1, GPA33, AGK, ENSG00000263917, ZNF767P, SLC7A7, MRTFB, CH25H, ADPRM, NOL6, PCNX4-DT, AC079313.2,
ENSG00000231467, EN2-DT, MRPL51, LINC01993, ANO1, ZFX, AAMDC, BRCA1, SLC27A6, AC073842.2, LOC101928782, CLCN2, GAPDH, ENSG00000273270, RAB30, MAD2L2, ZMAT5, IFFO1, POFUT3, KCNS3, TMEM184C, KBTBD3, DNAAF19, FES, SMIM15,
FABP3, BPTF, ITGB1BP1, POLE, HPD, NUDT4, RN7SKP14, ENSG00000273677, SIPA1L3, ENSG00000268750, SNURF, AL162591.2, FAIM, PTK6, KCNK1, LGI4, CALM1, AP3S1, C1orf50, PROX1, ADIPOR2, ENSG00000273046, SNX25, TMEM11, RN7SL473P,
EVI2A, PPP4R4, LIMCH1, IRS1, ZNF84, FAM20B, ENSG00000228144, NR2C2AP, AP003396.3, TMEM278, DNM1, PTGS2, C17orf75, CETN3-AS1, TMED5, EXD3, G3BP1, LINC03013, IDH3B, ECHDC1, ZRANB2, RCOR3, LOC107985020, LINC02987, ENSG00000259132,
EPB41L1, LINC02848, SYCP2L, WDR47, WASF3, LRRC56, MED8, URI1, MSANTD3, ENSG00000257433, KCNJ8, CETN3, NPTN, NCBP1, RN7SL521P, ZNF672, DUSP14, ENSG00000272104, LDAH, ENSG00000279093, MAP3K8, ENSG00000283316, CDK11A, SUB1, HCCS-DT,
RPL29, DNASE2, EEF2, GFI1, BASP1-AS1, LIFR, LINC02324, RTN4R, RESF1, ZFYVE19, PCDH1, CCDC12, AC009061.1, LINC00881, TARDBP, BBOF1, MTHFD2, PLEKHA2, ENSG00000229152, SLC2A4RG, ENSG00000273432, METTL9, TSPAN1, SH3TC1, TIGAR,
LPIN1, NFE2L2, ZNF367, WDR46, TIMM17A, EDARADD, CC2D2B, GREB1L, LINC02909, FBXW2, DNAI1, CCNA1, TSFM, NFKB2, LHX1, ZFHX3-AS1, OPHN1, GFRA3, LOC124904048, CENPN, ENSG00000230124, CLYBL, TBC1D8B, PSMD11, NUP88,
ZNF195, STOX1, ANKHD1, ENSG00000100101, NARS1, DHRS3, ENSG00000272645, ENSG00000275038, DNAJC17, ANTKMT, SNED1, AKAP10, AL136301.1, APCDD1, STRA6, RAP2B, YEATS4, KCNIP3, AC005597.1, TLK1, C1orf53, DFFB, GNA15-DT, PRKG2-AS1, FAM161A,
AC120024.1, APLP2, ERVK3-1, SRP72, SEMA3D, HSPA2-AS1, SEPTIN8, DLST, ZCCHC14, NEMP2-DT, ING2-DT, ZBTB25, CCND2, TMEM200A, GDAP1, LINC03011, RARG, MAP4K1, LOC100420336, EGLN2, CPSF4L, ENSG00000116957, ZNF503-AS1, HIP1R, TLE6,
MTA2, VCAN, BCL11B, MKKS, RNVU1-15, XRCC4, ENSG00000234494, IL11RA, BCL2L2-PABPN1, JMJD1C, ZNF93, SYP, ACAT2, DENND1B, ATP11A, KATNAL1, NBR1, CD28, SLC1A1, CCDC3, VIM, C4orf36, PAX5, LOC105371773, PYCR1,
ESRP1, ENSG00000272734, ENSG00000248235, RNY3, COP1, PAXBP1, RASIP1, KMT5C, CSNK1G1, CDC42SE1, STMN1, CITED4, GGNBP2, SYTL1, SRGAP2C, SYTL3, HSCB, ITFG1, RNF220, MTCO2P5, LINC01431, PELI3, MEI1, UPF3A, AC011500.3,
FBXO24, RINT1, SLC25A14, HLA-DMA, TM9SF3, FAM120B, PIK3R4, RAB27A, PCNX4, ZNF701, GALNT10, SLC25A4, SLC29A2, JARID2-AS1, PGM1, TLL2, PHF1, MEX3B, ARSI, CCP110, ATP6V0B, RASGEF1C, KCTD5, SMAD1, PTDSS1,
SLC9A3-OT1, RAD21, AL161756.1, DUSP13B, PRANCR, TRAK1, YTHDF3, RN7SL306P, AL844908.2, NSMCE4A, SLCO5A1, ATAD2B, PRR15, SEPTIN7P13, TIGD1, FBXO9, TRMT10A, FN1, HENMT1, ARID3A, USP3, NRSN2-AS1, AC021016.3, SPMAP2, MED26,
NEDD9, SEC63, FGGY, IBTK, ACVR2B-AS1, PRPS1, CDYL-AS1, LRRC37A17P, ENSG00000253227, TRBC1, MRPL11, ENSG00000224543, DCDC2, AP2M1, MT-TI, SLC35D2, ITSN1, MRPL57, PTPN7, SPSB3, CCZ1P1, CSKMT, PICK1, TMEM220-AS1, MANEA-DT,
H1-4, PCED1B, ZMYM3, AL137060.3, SDHAP1, RGS5, NGRN, CBLN3, AC022706.1, MRPL24, TPM1, SETD1B, TMEM182, NUMBL, AC068025.1, NAP1L3, NAA20, ENSG00000271335, FGFR1OP2, AL138762.1, EZR-AS1, ENSG00000228350, ZKSCAN8, ENSG00000224318, MRPL33,
ENSG00000250461, ENSG00000264538, ZNF787, PXT1, DMRT3, THAP3, SAP18, TOMM7, CIMAP3, MDM4, CLEC2L, SCYL2, RFK, ENSG00000273331, ZNF561-AS1, HK1, LOC124904890, ENSG00000182257, GPT2, ENSG00000272967, RUNX2, PCBP1-AS1, LINC02642, ZNF25-DT, APOBEC3G,
RNF19A, EMG1-1, ENSG00000228956, GALNT6, HLA-DPB1, HOXA4, WTAPP1, SEPTIN7-DT, ZNF761, ZKSCAN3, H3P33, MYO5C, ZNF596, PRRC2A, AL133481.1, RAVER1, IGHV3-7, ENSG00000282682, AC068898.1, SNORA67, C11orf98, AMDHD1, AL353732.1, SRRM3, MIR3663,
AURKA, RNF213-AS1, ENSG00000229862, IGF2, LMNTD1, ENSG00000268889, ENSG00000177738, INO80E, OPN3, NIF3L1, MRPS15, ZMYND19, MKLN1, LINC00869, SCMH1-DT, CXXC5, KCNJ2, EFTUD2, COA6-AS1, AC084018.2, GNPDA2, CLCNKB, ARSB, SLC19A2, KDM3B,
MIR4515, CDH2, MFSD11, TTYH3, TTC7A, TMEM25, ZNF226, PLCD3, CEP290, KCNIP2, ABHD1, CTU1, BICD1, STAT3, APBA1, GFM2, CRY1, MYO9A, PHF20L1, DEXI, APCDD1L-DT, TMCO1, UBE2Q2P1, IL16, THNSL1,
KPNA5, LETM2, AC073389.1, SLC4A5, VMA22, ZNF277, ENSG00000246560, CRABP2, AC023509.3, BCL2, LOC101930041, SRGAP3, IMMP1L, RARA, RPP30, ADD1, FGF18, RAB6A, MTFP1, RALGPS1, TRERF1, BOLA3, NRP1, POLQ, SNRPC,
DCUN1D3, SMYD2, PPARG, OMA1, ALDH3B2, LINC01144, MIPEPP3, PRR12, CLEC2B, AREG, SYS1, ENSG00000271714, EBI3, ADGRA1, SYNM, MFAP3, NOAZFP, ZBED11, EIF4E2, UBE2Z, NSUN6, POGLUT3, CYP2C9, PIGG, OCIAD1,
ENSG00000280311, CAMSAP2, TRPM8, MYBBP1A, ANKRD10, FANCM, RBMXL1, UFD1-AS1, IL12RB1, MYLK3, QRFPR, AC015849.2, DOP1A, VPS33B-DT, SNX7, CAPG, ENSG00000200084, ENSG00000258256, CLN8-AS1, INSIG1, SETD5, SCTR, NUTF2, IKZF1, TNS1,
TXN2, C1orf74, TUBD1, RNU4-67P, ESCO1, EEF1D, ZBTB14, GTSE1, GNAT2, ENSG00000227543, OTULINL, MAML3, CHRM1-AS1, HOOK2, TMEM68, AC010223.1, F5, ENSG00000226419, EPB41L5, ENSG00000214189, C11orf21, PRXL2B, ENSG00000111780, RABEP2, TENT4B,
AC092720.1, MAN2C1, TFIP11, TMEM14A, COG1, ELF4, LOC100288637, ZBTB7A, ENSG00000277809, RAB40B, SOCS3-DT, TRIM56, MT-TG, GABRB3, ENSG00000280326, RSPH14, STOML2, CTPS2, RNF157-AS1, RSPH1-DT, SHH, ENSG00000249679, PARVB, AC013480.1, ORMDL1,
ENSG00000260057, THOC5, DYNLL1, CLCC1, RAD54B, RBBP6, TSPYL2, ENSG00000261595, PBX3, LNCTAM34A, LCMT1, BOC, BDKRB2, TMEM198B, EXTL3-AS1, BMP8B, LRATD2, TRIM24, SLC25A1, DDX24, ARGFX, MT-TT, PPM1L, ERI1, MIR1258,
MCOLN1, CCT6P1, MIR4645, ABCF2, RAB35, ARID1B, RBFA, THBS1, LINS1, NIPA2, CCNL2, ENSG00000271474, TEC, PFDN2, LDLR, MYORG, ENSG00000272869, AP000347.2, LINC01089, SEC61G-DT, ENSG00000226803, ENSG00000273249, SRP14-DT, ENSG00000237879, LY86,
HPSE, CHRAC1, ABHD12, GALR1, NAT10, ZW10, TMEM121, TSPAN5, FAM131A, CNNM4, POC1B-GALNT4, AL049648.1, POLI, ENSG00000224505, PIR, FADS2, NCAPH2, MPDU1-AS1, PAPLN, MBOAT2, CELF2, ZNF852, C14orf180, DNA2, ENSG00000176933,
FOCAD, ADNP2, PGLS-DT, BASP1, ZNF516-AS1, RAPGEF4, AFF3, IL13RA1, RAB19, ENSG00000270504, GRB7, NSUN3, OST4, GPRIN1, RAET1G, BUB1, SNORD101, GARS1, CIZ1, AP001437.1, DPP4, OSER1-DT, AC024575.1, MTF1, ENSG00000278334,
NELL2, GPT, CCN1, DPF1, GGA2, THPO, BYSL, FAM13A, APOLTP, TMTC1, CDK1, MYCBP, RAB10, XIST, VAC14, RAB4A, MIR933, SPTAN1, MGA, TUBA3FP, ZNF567, DNAJC1, NORAD, PSMB10, UFC1,
SKP1, MRNIP-DT, B3GNT3, KCND1, LOC124900438, GPC2, WDR59, AC025442.1, ZNF674-AS1, GREM2, FAAP24, TBX18, LINC01210, ZNF875, KLF13, MAP3K21, CDK5, PPIC, IGLC4, C8orf88, LOC105373418, CD101, AC016831.1, PPM1A, SNHG11,
NR1H3, ATP6V1G1P4, MTA3, PFN1, ENSG00000260742, PKIA, SLAMF7, LRRC8D, PTCD1, ATXN7L3, LINC01634, CD81, TNFAIP1, AL445531.1, PRKCA, GMPR, SMAGP, NOVA1-DT, NCAPD2, GPC4, ENSG00000228262, FAM131B, MAPKAPK3, LMAN1, TOLLIP,
SNORA57, BAG5, SRP14P2, EIF2AK1, PTPRO, WRN, IGF2BP3, PLCXD1, WAPL, TP53, IFNAR2, NKAP, ENSG00000218018, IGSF9, UBE2E3, RNU6-1160P, FAM81B, FTX, ENSG00000227702, PHLDA3, ACTN1-DT, ENSG00000266969, FAABTP, ERAP2, LOC105370532,
ENSG00000262481, CEBPZ, MAST2, WWC3, USP54, C15orf62, SARS1, GGA3, TSC22D1, NOL10, TSPAN8, CEMIP2, IFIT3, GUCY1A2, AC020978.4, RPS6KA5, NUS1, ENSG00000112541, LARP1B, PREX2, TMLHE, H2AZ1, CENPM, LOC124900198, OSBPL10,
TBC1D10A, ENSG00000180385, GPC3, KCTD8, ZNF524, ESYT1, HMGCS1, RARB, DELE1, SLC38A6, JMJD6, CNN3, AC116021.1, SACK1B, SLC9A8, RASAL2-AS1, ENSG00000279771, WDR70, CERS5, FAM217B, PGAP2, SGF29, RGS12, FLNC-AS1, NDUFAF5,
ENSG00000255872, MIR6781, ZCCHC12, ENSG00000261416, FBXW7, RECQL4, ENSG00000228288, SLC25A11, RAP2C-AS1, ABCC4, TAF4, MRPS11, STK40, ATL1, ENSG00000220412, ANKRD11, ENSG00000282827, HEXIM2, ENSG00000246250, AC008507.2, NFU1, TMEM220, ENSG00000263963, CASP4LP, EMILIN2,
SENP6, CLHC1, IFITM1, FUBP3, AP001372.1, ENSG00000167807, EXTL2, AKR7L, ADORA2A, WASL, FBXO22, GNG5, TSKU, MND1, TTBK2, SIKE1, ZNF212, LYSMD2, H2BC11, ENSG00000259577, KLKB1, RNF103-CHMP3, DEF8, ENSG00000260018, ZNF41,
KIAA0586, EMC9, DDX55, YAE1-DT, KLHL9, PKN1, NDEL1, ZFP30, MPHOSPH10, ENSG00000240291, AC004054.1, RNF217-AS1, AC016257.1, LINC02043, STT3B, FKBP1B, OSCP1, AC104794.2, KIF23, PIN1-DT, MRPS35, AC090607.5, ZNF433-AS1, AC017083.1, ABCC5,
RIMOC1, CIMIP2B, FBN3, LRRK2, GGTA1, RETREG3, LTBP3, ABTB3, RAB34, MTHFR, TADA2A, AC005828.5, PRICKLE2, PLEKHG4B, ENSG00000258777, MIR4727, AC114956.1, GATA4, NOP14, LIN28B, ASAH2B, LARP6, FTCDNL1, RBM47, AC124067.2,
RNF40, ENSG00000230021, ENSG00000276771, GVQW3, PKP2, DAB2IP, RWDD3, METRN, ZBTB33, BCAR1, TMPO, GFM1, TRIQK, CYBC1, PDZD2, SNX18, ADAM8, ENSG00000231188, GPR35, TRBJ2-4, FUT8, AVPR1B-DT, GPR157, LINC02172, ARHGAP32,
LURAP1, LOC100419318, TM4SF19-AS1, SLC25A13, TBILA, AFF2, VANGL2, GPD2, TMEM200C, LGMN, DAXX, DEPDC1B, LINC01366, ZNF215, CHTF18, AC026202.2, ZDHHC14, CC2D1A, SUPT7L, SYNGAP1, FBLIM1, SCAMP5, RNA5SP492, TEAD4, TAF6L,
CREB3, MYL6, LIPT2, FBLN1, ENSG00000259641, GBP2, ENSG00000258633, MIR6075, AL691403.2, PSME3, SNHG31, ELF2, MIR9-1HG, PURG, AC128687.2, LOC101929536, STK25, RABGAP1L-DT, SIGLEC6, XIRP2, ENSG00000279859, CCNJL, ACVR1B, FDXACB1, LRFN2,
METAP1, LOC105371899, HNRNPF, TAX1BP1-AS1, ZDHHC2, DTNA, FLOT1, ZCCHC8, TUFM, NEDD4L, SAMSN1-AS1, AIDA, THSD7A, GNL1, IRF8, ABHD18, IFT88, ARL6IP1, NLGN3, IKZF3, GABPA, H2BC16P, SHOC2, MIR760, TEX2,
RELL2, PLAC1, AC012615.1, ZNF470, ZNF892, PIM1, CSPG4, SAMD5, BMAL2, GTSE1-DT, ENSG00000279781, SOST, TPD52L1, AC034238.2, MED11, SFXN5, ZRSR2, SLX4, GPR162, GARIN1B, RPS6KA1, BCL9, DPH5, SND1, MBL1P,
CORO6, LOC107985532, CDK13, RNVU1-1, LHFPL3, ENSG00000257126, EP300, EBAG9, N4BP2L1, ZNF559, HECTD2, TMEM191B, GALNT7, MIRLET7IHG, HERPUD2, SF3A2, KCNN1, NCAM1, HMGA2, AHSA2P, DENND2D, SPRYD3, SPATA20, SCAF4, LOC124901604
